GO term: formyltetrahydrofolate dehydrogenase activity
Species: Macaca mulatta
Database: Gene Ontology annotations
Description: Catalysis of the reaction: 10-formyltetrahydrofolate + H2O + NADP+ = (6S)-5,6,7,8-tetrahydrofolate + CO2 + H+ + NADPH.
Identifier: GO:0016155
Parent terms: is a oxidoreductase activity, acting on the CH-NH group of donors, NAD or NADP as acceptor
Aspect: molecular function
Evidence codes: IBA biological aspect of ancestor; IEA electronic annotation

Genes annotated directly (2):
- ALDH1L1 (aldehyde dehydrogenase 1 family member L1): enables, IBA; IEA
- ALDH1L2 (aldehyde dehydrogenase 1 family member L2): enables, IBA; IEA
